# snRNP binding

Organism: Dictyostelium discoideum
Source: Gene Ontology annotations
Aspect: molecular function
Evidence codes: IBA biological aspect of ancestor

Binding to a small nuclear ribonucleoprotein particle.

Genes annotated directly (1):
- snrpb (LSM domain-containing protein): enables, IBA

Identifier: GO:0070990
Parent terms: is a ribonucleoprotein complex binding
